osteochondrodysplasia
Xenopus tropicalis, Alliance of Genome Resources disease annotations

A bone development disease that results in defective development of cartilage or bone.

Identifier: DOID:2256
Synonyms: cartilage development disorder; chondrodystrophic myotonia; chondrodystrophy; congenital anomaly of cartilage; late onset spondyloepiphyseal dysplasia; late spondyloepiphyseal dysplasia
Parent terms: is a bone development disease; is a cartilage disease
Child terms with annotated genes: campomelic dysplasia (1); asphyxiating thoracic dystrophy (21); acheiropody (1); acrocapitofemoral dysplasia (1); atelosteogenesis (2); Boomerang dysplasia (1); brachyolmia (6); schneckenbecken dysplasia (1); IMAGe syndrome (1); omodysplasia (2); hypoparathyroidism-retardation-dysmorphism syndrome (2); chondrodysplasia Blomstrand type (1); Desbuquois dysplasia (2); hypertrichotic osteochondrodysplasia Cantu type (2); chondrodysplasia-pseudohermaphroditism syndrome (1); Leri-Weill dyschondrosteosis (2); Miura type epiphyseal chondrodysplasia (1); hypomyelinating leukodystrophy 26 (1); metaphyseal dysplasia (10); spondyloepimetaphyseal dysplasia (40); pycnodysostosis (3); hypochondroplasia (1); achondrogenesis (3); hypochondrogenesis (1); Kniest dysplasia (1); pseudoachondroplasia (1); acromesomelic dysplasia (4); diaphyseal medullary stenosis with malignant fibrous histiocytoma (1); calvarial doughnut lesions with bone fragility (1); Ehlers-Danlos syndrome spondylodysplastic type 3 (1); microcephaly, short stature, and limb abnormalities (1); microcephaly-micromelia syndrome (1); progressive pseudorheumatoid arthropathy of childhood (1); Schwartz-Jampel syndrome 1 (1); Silverman-Handmaker type dyssegmental dysplasia (1); Wolcott-Rallison syndrome (1); acromicric dysplasia (3); CODAS syndrome (1); Beukes hip dysplasia (1); metaphyseal dysplasia-maxillary hypoplasia-brachydactyly syndrome (1); osteoglophonic dysplasia (1); parastremmatic dwarfism (5); Greenberg dysplasia (2); Saul-Wilson syndrome (1); Eiken syndrome (1); otopalatodigital syndrome spectrum disorder (3); terminal osseous dysplasia (1); spondyloperipheral dysplasia (1); chondrodysplasia with joint dislocations gPAPP type (1); Ghosal hematodiaphyseal syndrome (1); spondyloepiphyseal dysplasia (13); spondylometaphyseal dysplasia (14); osteogenesis imperfecta (33); Ellis-Van Creveld syndrome (4); multiple epiphyseal dysplasia (8); thanatophoric dysplasia (3); cleidocranial dysplasia (8); acrodysostosis (2); diastrophic dysplasia (1); chondrodysplasia punctata (10)
Evidence codes: IEA electronic annotation

Associated genes (42):
- atf2 (activating transcription factor 2): implicated via orthology, IEA based on Atf2 (Mmu)
- bax (BCL2-associated X protein): marker via orthology, IEA based on BAX (Hsa)
- bcl2 (B-cell CLL/lymphoma 2): marker via orthology, IEA based on BCL2 (Hsa)
- bmpr1b (bone morphogenetic protein receptor type 1B): implicated via orthology, IEA based on BMPR1B (Hsa)
- cbfb (core-binding factor subunit beta): implicated via orthology, IEA based on CBFB (Hsa)
- ccn2 (cellular communication network factor 2): implicated via orthology, IEA based on ccn2a (Dre)
- chst11 (carbohydrate (chondroitin 4) sulfotransferase 11): implicated via orthology, IEA based on CHST11 (Hsa)
- chst3 (carbohydrate (chondroitin 6) sulfotransferase 3): implicated via orthology, IEA based on CHST3 (Hsa)
- col10a1 (collagen, type X, alpha 1): implicated via orthology, IEA based on COL10A1 (Hsa)
- col2a1 (collagen, type II, alpha 1): implicated via orthology, IEA based on COL2A1 (Hsa)
- col9a1 (collagen, type IX, alpha 1): implicated via orthology, IEA based on COL9A1 (Hsa)
- col9a2 (collagen, type IX, alpha 2): implicated via orthology, IEA based on COL9A2 (Hsa)
- col9a3 (collagen, type IX, alpha 3): implicated via orthology, IEA based on COL9A3 (Hsa)
- comp (cartilage oligomeric matrix protein): implicated via orthology, IEA based on COMP (Hsa)
- cyp26b1 (cytochrome P450 family 26 subfamily B member 1): implicated via orthology, IEA based on cyp26b1 (Dre)
- dym (dymeclin): implicated via orthology, IEA based on DYM (Hsa)
- extl3 (exostosin like glycosyltransferase 3): implicated via orthology, IEA based on EXTL3 (Hsa)
- fas (Fas cell surface death receptor): marker via orthology, IEA based on FAS (Hsa)
- flna (filamin A): implicated via orthology, IEA based on FLNA (Hsa)
- flnb (filamin B): implicated via orthology, IEA based on FLNB (Hsa)
- golgb1 (golgin B1): implicated via orthology, IEA based on Golgb1 (Rno)
- hspg2 (heparan sulfate proteoglycan 2): implicated via orthology, IEA based on HSPG2 (Hsa)
- inppl1a (inositol polyphosphate phosphatase-like 1a): implicated via orthology, IEA based on INPPL1 (Hsa)
- kif7 (kinesin family member 7): implicated via orthology, IEA based on KIF7 (Hsa)
- lifr (LIF receptor subunit alpha): implicated via orthology, IEA based on LIFR (Hsa)
- matn3 (matrilin 3): implicated via orthology, IEA based on MATN3 (Hsa)
- mmp13l (matrix metallopeptidase 13 (collagenase 3) like): implicated via orthology, IEA based on MMP13 (Hsa)
- mmp9.2 (matrix metallopeptidase 9 gene 2): implicated via orthology, IEA based on MMP9 (Hsa)
- nkx3-2 (NK3 homeobox 2): implicated via orthology, IEA based on NKX3-2 (Hsa)
- nppc (natriuretic peptide C): implicated via orthology, IEA based on Nppc (Mmu)
- pam16 (presequence translocase associated motor 16): implicated via orthology, IEA based on PAM16 (Sce)
- pth1r (parathyroid hormone 1 receptor): implicated via orthology, IEA based on PTH1R (Hsa)
- rnf146 (ring finger protein 146): implicated via orthology, IEA based on Rnf146 (Mmu)
- ryr1 (ryanodine receptor 1 (skeletal)): marker via orthology, IEA based on Ryr1 (Rno)
- shox (SHOX homeobox): implicated via orthology, IEA based on SHOX (Hsa)
- slc10a7 (solute carrier family 10 member 7): implicated via orthology, IEA based on RCH1 (Sce)
- slc26a2 (solute carrier family 26 member 2): implicated via orthology, IEA based on SLC26A2 (Hsa)
- tapt1 (transmembrane anterior posterior transformation 1): implicated via orthology, IEA based on TAPT1 (Hsa)
- tgfb1 (transforming growth factor beta 1): implicated via orthology, IEA based on TGFB1 (Hsa)
- tgfb2 (transforming growth factor beta 2): marker via orthology, IEA based on Tgfb2 (Rno)
- tgfbr1 (transforming growth factor beta receptor I): implicated via orthology, IEA based on Tgfbr1 (Rno)
- trps1 (transcriptional repressor GATA binding 1): implicated via orthology, IEA based on TRPS1 (Hsa)

Further genes annotated to more specific terms (195):
mymk, pde4d, p3h1, ift81, trpv4l, bnip1, wnt1, LOC101734646, LOC101734514, rab13, tyrobp, dync2h1, dync2i1, kdelr2, smarcal1, cant1, sh3bp2, smarcad1, evc2, tbce, ano5, mbtps2, spred2, hhat, ddrgk1,
smad4, fzd2, rab12, runx2, fig4, pcyt1a, sfrp4, ptpn11, ebp, mims1, rpl13, fgfr3, col1a2, b3galt6, evc, alpl, pop1, ift140, map3k7, igf1, fgf4, trpv4l.2, LOC100494829, wdr19, sox11,
acp5, nsdhl, LOC105945914, gnpat, sec24d, sp7, dynlt2b, lbr, gata3, slc13a1, wdr35, sbds, npr2, mitf, prkar1a, pcnt, gpc6, msmo1, adamtsl2, cog4, hapln1, far1, bgn, pisd, kif22,
lrrk1, tonsl, fgfr1, gpx4, p4hb, ext2, srp54, ttc21b, ccn6, pthlh, rpl10, abcc9, KIAA0753, gdf5, alpi, rab8b, phldb1, acvr2a, mtap, gnai1, gnai3, bmp1, prkg2, KIAA0586, papss2,
serpinh1, col1a1, nek1, ift80, ufsp2, ccdc134, dync2i2, rab33b, tbxas1, bpnt2, ift172, shox2, plod2, ift43, fkbp10, cep120, ihh, ctsk, mesd, trappc2, serpinf1, cebpb, trpv4l.3, smpd3, lmbr1,
pex5, ppib, plcb3, b3gat3, LOC100494817, XB986811, msx2, gnaz, aff3, gnat1, alpi.2, trip11, lrp5, acan, dync2li1, xylt1, mapk1, intu, tgds, slc39a13, gnao1, crtap, rab3a, eri1, rpl3,
ext1, sgms2, fbn1, rmp64, cfap410, slc35d1, rab3d, gnai2, sh3pxd2b, creb3l1, ddr2, nans, slc35b2, cdknx, trpv4, eif2ak3, rab3c, tm7sf2, hdac6, tent5a, eif6, rab3b, rab8a, tonsl.2, tmem38b,
agps, pes1, rab10, mbtps1, ltbp3, sox9, gnat2, kcnj8, fn1, exoc6b, sparc, LOC101733740, efl1, lonp1, sik3, ifitm5, ift52, donson, arsh, suco
